dimethylglycine dehydrogenase deficiency pathway
Rattus norvegicus, Rat Genome Database Pathway Ontology annotations

An autosomal recessive disorder resulting in alterations in glycine, choline and folate metabolism and due to mutations in DMGDH gene.

Identifier: PW:0002209
Parent terms: is a inborn error of amino acid metabolism pathway
Evidence codes: ISO sequence orthology

Genes annotated directly: ISO from SMPDB (26):
Agxt Alas1 Aldh2 Amt Bhmt Cbs Cth Dld Dmgdh Gamt Gars1 Gatm Gcat Gldc Glyctk Gnmt Maoa Phgdh Psat1 Psph Sardh Sars1 Sds Shmt1 Shmt2
Srr
